late endosome to Golgi transport
Bos taurus, Gene Ontology annotations

The directed movement of substances from late endosomes to the Golgi.

Identifier: GO:0034499
Synonyms: prevacuolar endosome to Golgi transport; PVE to Golgi transport
Parent terms: is a retrograde transport, endosome to Golgi; is a Golgi vesicle transport
Aspect: biological process
Evidence codes: IBA biological aspect of ancestor; IEA electronic annotation; ISS sequence or structural similarity

Genes annotated directly (3):
- GCC2 (GRIP and coiled-coil domain containing 2): involved in, IBA; IEA
- RAB7B (RAB7B, member RAS oncogene family): involved in, ISS
- SNX3 (sorting nexin 3): involved in, IBA
